Organism: Homo sapiens
Source: SynGO expert annotations, shown on human orthologs

Genes annotated directly (20):
- APP (amyloid beta precursor protein): (Intact tissue, Antibody, Western blot, Biochemical fractionation) PMID 23815291
- ARFGAP3 (ARF GTPase activating protein 3): (Intact tissue, Antibody, Super resolution, Wide-field fluorescence) PMID 24719103
- ARHGAP44 (Rho GTPase activating protein 44): (Intact tissue, Antibody, Electron Microscopy) PMID 23739967
- C1QBP (complement C1q binding protein): (Intact tissue, Antibody, Mass-spectrometry, Biochemical fractionation) PMID 23622064
- CACNA1B (calcium voltage-gated channel subunit alpha1 B): (Intact tissue, Antibody, Electron Microscopy) PMID 25891347
- CD200 (CD200 molecule): (Intact tissue, Antibody, Super resolution) PMID 27565350
- CNTNAP1 (contactin associated protein 1): (Intact tissue, none of the above, Mass-spectrometry, Biochemical fractionation) PMID 19187093
- EHD1 (EH domain containing 1): (Intact tissue, Cultured neurons, Antibody, Electron Microscopy, Confocal) PMID 20696250
- FLOT1 (flotillin 1): (Intact tissue, Antibody, Mass-spectrometry, Biochemical fractionation) PMID 23622064
- MAP1A (microtubule associated protein 1A): (Intact tissue, Cultured neurons, Antibody, Confocal, Western blot, Biochemical fractionation, Electron Microscopy) PMID 18971475
- PHB2 (prohibitin 2): (Intact tissue, Antibody, Mass-spectrometry, Biochemical fractionation) PMID 23622064
- PI4K2A (phosphatidylinositol 4-kinase type 2 alpha): (Cultured neurons, Antibody, Electron Microscopy) PMID 21998198
- PPFIA3 (PPFI scaffold protein A3): (Intact tissue, Cultured neurons, Antibody, Super resolution, Confocal) PMID 29439199
- ROCK2 (Rho associated coiled-coil containing protein kinase 2): (Intact tissue, Antibody, Electron Microscopy) PMID 22986902
- SNAP47 (synaptosome associated protein 47): (Intact tissue, Antibody, Electron Microscopy, Confocal) PMID 28751858
- SYT1 (synaptotagmin 1): (Intact tissue, Cultured neurons, Antibody, Electron Microscopy, Microscopy) PMID 28686803
- TRAPPC4 (trafficking protein particle complex subunit 4): (Intact tissue, Cultured neurons, Antibody, Electron Microscopy) PMID 11018053
- TRIO (trio Rho guanine nucleotide exchange factor): (Intact tissue, Cultured neurons, Non-neuronal tissue, Over-expression, Antibody, Confocal, Western blot, Biochemical fractionation, IP + WB/MSMS) PMID 27907191
- UNC13A (unc-13 homolog A): (Intact tissue, Antibody, Confocal) PMID 23658173
- VPS11 (VPS11 core subunit of CORVET and HOPS complexes): (Intact tissue, Cultured neurons, Non-neuronal tissue, Antibody, Electron Microscopy, Wide-field fluorescence, IP + WB/MSMS) PMID 17027648

Further genes annotated to more specific terms (89):
- CHRM2 (cholinergic receptor muscarinic 2)
- FLOT2 (flotillin 2)
- STX1B (syntaxin 1B)
- ERC2 (ELKS/RAB6-interacting/CAST family member 2)
- FZD3 (frizzled class receptor 3)
- ADRA2A (adrenoceptor alpha 2A)
- SYDE1 (synapse defective Rho GTPase activating protein 1)
- CTNNA2 (catenin alpha 2)
- CACNA1A (calcium voltage-gated channel subunit alpha1 A)
- KCTD12 (potassium channel tetramerization domain containing 12)
- P2RY2 (purinergic receptor P2Y2)
- ATP2B2 (ATPase plasma membrane Ca2+ transporting 2)
- NRG1 (neuregulin 1)
- CANX (calnexin)
- AFDN (afadin, adherens junction formation factor)
- NECTIN1 (nectin cell adhesion molecule 1)
- CTBP1 (C-terminal binding protein 1)
- RIMBP2 (RIMS binding protein 2)
- ITGA3 (integrin subunit alpha 3)
- BSN (bassoon presynaptic cytomatrix protein)
- P2RX1 (purinergic receptor P2X 1)
- GABBR1 (gamma-aminobutyric acid type B receptor subunit 1)
- GABRB2 (gamma-aminobutyric acid type A receptor subunit beta2)
- RIMS2 (regulating synaptic membrane exocytosis 2)
- CACNA2D3 (calcium voltage-gated channel auxiliary subunit alpha2delta 3)
- GRIA2 (glutamate ionotropic receptor AMPA type subunit 2)
- HCN1 (hyperpolarization activated cyclic nucleotide gated potassium channel 1)
- LPAR2 (lysophosphatidic acid receptor 2)
- CTBP2 (C-terminal binding protein 2)
- CELSR3 (cadherin EGF LAG seven-pass G-type receptor 3)
- GABRA3 (gamma-aminobutyric acid type A receptor subunit alpha3)
- CACNA1D (calcium voltage-gated channel subunit alpha1 D)
- GRIA3 (glutamate ionotropic receptor AMPA type subunit 3)
- PCLO (piccolo presynaptic cytomatrix protein)
- OSBPL2 (oxysterol binding protein like 2)
- P2RY1 (purinergic receptor P2Y1)
- NPTN (neuroplastin)
- KCTD8 (potassium channel tetramerization domain containing 8)
- GRM8 (glutamate metabotropic receptor 8)
- GRIN2B (glutamate ionotropic receptor NMDA type subunit 2B)
- APBA1 (amyloid beta precursor protein binding family A member 1)
- CPLX3 (complexin 3)
- CACNA2D1 (calcium voltage-gated channel auxiliary subunit alpha2delta 1)
- SYT11 (synaptotagmin 11)
- P2RX2 (purinergic receptor P2X 2)
- RYK (receptor like tyrosine kinase)
- STXBP1 (syntaxin binding protein 1)
- NTNG2 (netrin G2)
- KCNMA1 (potassium calcium-activated channel subfamily M alpha 1)
- NTNG1 (netrin G1)
- NR3C2 (nuclear receptor subfamily 3 group C member 2)
- NRXN2 (neurexin 2)
- GRIA1 (glutamate ionotropic receptor AMPA type subunit 1)
- GUCY1B1 (guanylate cyclase 1 soluble subunit beta 1)
- KCNJ8 (potassium inwardly rectifying channel subfamily J member 8)
- GRIN1 (glutamate ionotropic receptor NMDA type subunit 1)
- STX1A (syntaxin 1A)
- ATP2B1 (ATPase plasma membrane Ca2+ transporting 1)
- ATP2B4 (ATPase plasma membrane Ca2+ transporting 4)
- DGKI (diacylglycerol kinase iota)
- IQSEC2 (IQ motif and Sec7 domain ArfGEF 2)
- CTNNB1 (catenin beta 1)
- GABRA2 (gamma-aminobutyric acid type A receptor subunit alpha2)
- GRIA4 (glutamate ionotropic receptor AMPA type subunit 4)
- SYDE2 (synapse defective Rho GTPase homolog 2)
- GRM7 (glutamate metabotropic receptor 7)
- NRXN1 (neurexin 1)
- CTNND1 (catenin delta 1)
- NTM (neurotrimin)
- GRIN3B (glutamate ionotropic receptor NMDA type subunit 3B)
- PHB1 (prohibitin 1)
- CACNA1H (calcium voltage-gated channel subunit alpha1 H)
- CACNA2D2 (calcium voltage-gated channel auxiliary subunit alpha2delta 2)
- TENM3 (teneurin transmembrane protein 3)
- NAPB (NSF attachment protein beta)
- CDH10 (cadherin 10)
- RIMS1 (regulating synaptic membrane exocytosis 1)
- LRFN3 (leucine rich repeat and fibronectin type III domain containing 3)
- ERC1 (ELKS/RAB6-interacting/CAST family member 1)
- NRXN3 (neurexin 3)
- GPM6A (glycoprotein M6A)
- GRIN2D (glutamate ionotropic receptor NMDA type subunit 2D)
- SCN8A (sodium voltage-gated channel alpha subunit 8)
- VDAC1 (voltage dependent anion channel 1)
- GRM4 (glutamate metabotropic receptor 4)
- TSPOAP1 (TSPO associated protein 1)
- NAPA (NSF attachment protein alpha)
- P2RY4 (pyrimidinergic receptor P2Y4)
- GABRB1 (gamma-aminobutyric acid type A receptor subunit beta1)

Synaptic term: presynaptic active zone
Identifier: GO:0048786
Parent terms: under presynapse
Child terms with annotated genes: presynaptic active zone cytoplasmic component (21); presynaptic active zone membrane (70)
